Organism: Homo sapiens
Source: Harmonizome dataset GO Biological Process Annotations 2025
Set type: biological process
Association: gene-biological process associations from curated gene annotations
Measurement: association by literature curation

Genes (9):
TRMT5, HSD17B10, METTL8, TRMT10C, CDK5RAP1, RPUSD4, TRIT1, PUS1, MTO1

Set: mitochondrial tRNA modification
The covalent alteration of one or more nucleotides within a mitochondrial tRNA molecule to produce a mitochondrial tRNA molecule with a sequence that differs from that coded genetically. (Gene Ontology, GO_0070900)
Link: http://amigo.geneontology.org/amigo/term/GO:0070900
